Gene list: NCI-H2009
Species: Homo sapiens
Database: Harmonizome dataset Klijn et al., Nat. Biotechnol., 2015 Cell Line Gene Expression Profiles
Set type: cell line
Association: gene-cell line associations by differential expression of gene across cell lines
Measurement: gene expression by RNA-seq

High expression (532):
HLA-G WFDC3 OCIAD2 NSUN2 DROSHA CAB39 CEP72 CDC73 GAS6-AS1 AK1 MAEA PRECSIT CRIPAK LRRC56 ZNF718 ZNF732 DNAAF10 IFT54 NUP155 GOSR1 UBA6 UCHL5 RFFL USP24 GAK
LOC100130331 NF1 TRIM6 ZC3H18 LOC644936 TRIM6-TRIM34 NELFA RAD51L3-RFFL ZNF876P PSMD11 ACVR1C CUL4A AQR FLJ23867 ACP6 UPF3A NPEPPS TACC3 ZNF850 RBM41 CHTF8 SLC9D1 UVSSA PGM2 CTBP1-AS
CORO6 ATG16L1 TENT4A DLEU1 FTCD DNAJC21 SAP25 ZNF880 ZNF571-AS1 WNT9A HTT CTBP1 TRIO GRIN2D BRIX1 ZSCAN12P1 ZNF578 WDR1 NSRP1 UBAC2-AS1 TMEM267 CCT5 MEIOC INTS3 LOC100130547
TUBGCP2 PIGG STAMBP TUBGCP3 JCAD TEX30 EFNB2 CYSRT1 TAOK1 HIPK2 CDK12 ODF2L UBA3 CTDNEP1 GUF1 PRKAA1 PPP5D1P ORC2 CARS2 ABCA11P ZNF841 CENPL ADSS1 TRMT2B TTC4
RESF1 BMAL2 CIART NIBAN2 UTP6 LOC100505716 ACTG1 TRIP13 ZNF483 RPL36A-HNRNPH2 MRPS30 QSOX1 IPO5 CPD HSP90AB2P ATP8B3 SBNO2 MIR943 SFXN5 MYH15 ZFR2 TUBB3 NUFIP2 MRPL36 MROH7-TTC4
STRIP2 HNRNPH2 RO60 TWF1 RALBP1 TARS1 LIMK1 FUBP3 SSH2 RRS1 EFR3B CERS5 DCAF17 TERT ZNF141 BOD1L1 SP140L C1orf220 CSTF2 WDR70 DYNLL2 GPN1 LPCAT1 DGKQ SLC4A1AP
ZNF773 TUBG2 CEP250 TAF15 MAPKAPK3 FAM199X ZNF326 PLIN3 MAPKAP1 ZNF114 SOAT1 SLC9A7 SH3KBP1 STK24 PPP1R12A CCDC127 DOCK9 NDUFS6 NBEAL1 EFHD2 STAT4 MEAK7 SYNJ2 LAMP1 RUSC1
PGM2L1 SUPT5H DRC10 ACTN4 NAA35 SLC39A4 IRS1 CSNK1D ICE1 AURKAIP1 ATPSCKMT ALKBH8 NF2 SIRT7 MAGOH ZNF185 MED10 PRPF40A TFDP1 CEP350 ACLY MYH9 CRISPLD2 MED14 LOC100379224
BRD9 SRP68 CDIN1 AAMP ZBTB35 C5orf34 JPT1 PLEKHG4 SNORD80 ZNF721 HNRNPA3P1 NUCLEOLIN RAPH1 DHX38 NFXL1 DGKD ARPC5L RICTOR CDH3 PRPF3 BCR MYO18A DVL1 ALYREF TTLL11
STAG3 NME7 DDX11 ERAL1 CRLF3 ING1 FHOD1 TEFM RAB20 MUC4 OTULIN TOP2A CFAP20DC KTI12 DHX8 NAXD ARGLU1 YARS2 MRPL19 ELP1 CENPI ARHGEF1 RACGAP1 CC2D1B LMTK3
OSBPL7 ACOT11 KIF18B OSBPL9 LOC100132287 TRIP12 ROM1 RASA1 FTH1P3 CEP89 SMC5-DT IPO8 ZNF221 LAMC2 ACKR2 EXOC3-AS1 EVPL CRTC2 ZBTB37 PDCD6 CRYBG1 KIAA1671 CRSP8P LOC100506411 RPL19P12
PLEC TOR1AIP1 PCID2 MED1 MOB1A POLR1A POTEF H3-3B SNX30 AAK1 CGN CDC16 STPG4 PXN-AS1 TBC1D8B PRPF4 HAUS3 AFAP1-AS1 FER1L4 MAP7D2 SLC34A3 NBPF15 SLC26A1 SAMD4B TRIM8
TPM3 PHKA2 PVR ADAM8 LOC100129917 POLR1G ZNF567 SNRPGP15 LOC729737 KMT2D LOC643387 CHTOP RNF115 EMC3-AS1 ATXN7L3 SPTBN1 DNAH5 H3-5 ANKRD10-IT1 LETM1 SLTM HMOX1 NGEF EXPH5 FAM222B
SEMA4B MED24 TTN-AS1 CWC22 GPX3 MPP1 PTPDC1 SERTAD3 LRRC40 TADA2B LINC00630 CCNYL1 DNAJC7 ELFN2 PIP5KL1 TRMT1L SFR1 NSD2 RNF224 THOP1 TAB3 HNRNPUL1 STIL RFWD3 OBSCN
SHC1 RAD51C PLEKHA7 FAM120A TUBG1 PCGF1 PRPS1 GUSBP1 GAN INTS6 RPL36A SPOCD1 GOLM1 ZNF432 AP1B1 PCDHB13 CEP78 PROSER3 LAT ARHGEF26 ZNF224 FLNC RALB NBPF12 PKN2
ZNF165 HMOX2 EXOC3 C9orf78 CFAP251 MYO1H PTPRE C19orf47 PSMD5 TMC5 OXCT1 PHF12 PRR11 TBCD ARPC5 ZNF622 AP2B1 CD79A ITGA3 NEB CHAD SF3B3 ERGIC2 UNC13D NRDC
PCGF3 MYO10 COA7 ABL2 DPP9 LDHC RUNDC1 TRIM47 PAF1 AARSD1 ATP11A ATG9B PLEKHN1 ZFR RALGPS2 SETX RAD23B FBXL13 TPR UBE2F ODF2 LYAR SUGT1 KPNB1 PROM2
QTGAL SPATA1 NUP85 CCDC137 DNAJC10 ARL13B SMG7 GFOD2 RNF4 POLR3C RTCA RABGAP1 RAD1 ARHGEF7 PXN DBF4B TCOF1 FRYL HGS RBM28 ACTR2 PPIL2 CWC25 VPS9D1-AS1 PALM2AKAP2
WDR43 SYTL3 RAB5C ILF2 HSP90AB3P SUSD1 GTF3C2 TIMM8A ZNF574 CCDC142 CILP2 ZSWIM1 GGNBP2 TMOD3 CPLANE1 TPP2 BLTP2 DIP2B XKR8 TGDS CMAS MORF4L2 DMKN IDUA CTBP1-DT
SRD5A1 ZNF830 CASC3 PLEKHA5 TOP3B LIG3 PIGA AMMECR1 ATAD5 MKI67 FOSL2 PSME3 HMGA1 ZCCHC4 ZNF329 PAIP1 SKA2 CKS1B SLC5A4 NCKAP1 ARHGEF19 TJP2 LRRC37BP1 MAP3K9 ZFP90
KLC3 MIR1291 DDX52 PBX3 COPS7B INPP5F SANBR LSM12 PTGER4 ESS2 SH2D3A PTAFR MEIOB CHMP1A SIPA1 TJP1 DNM1L ENTPD3 TGFBI GPR156 HERC2 AGPS TUBA1C FAT2 CCDC43
TTN ALG13 MTMR12 BCAR1 HYAL1 AGPAT4 KPNA3

Low expression (735):
MBOAT7, NATD1, CCDC30, ASTE1, RCBTB2, RPL23AP53, ERICH1, UBE3A, CLN8, LOC100506302, FTSJ1, MAP1LC3B2, DYRK4, USP30, FRAT1, ADGRA2, LOC100506354, TYW3, LOC100129104, PET117, PPIP5K1, PRPF18, PAXIP1, FBXO25, MBLAC1,
APOM, OAF, PAXIP1-AS2, PKD1L3, CRNKL1, GRK3, PIK3R4, PARP11, KAT14, SLC5A2, ZNF584, HERPUD1, LOC100507071, PLPP5, AP4M1, SMIM26, CACNB3, CAMK2B, LOC100508782, RAB41, TM2D3, JPH3, PCDH12, WDR25, E2F2,
WNT2B, RNF5P1, DMAC2L, STARD7-AS1, ARR3, RBM26-AS1, NDRG2, LMBR1, CASS4, DCTN6, COQ6, DHRS4L1, BCL7A, BRF2, SLC17A5, PIGZ, ITGA9, C12orf57, DET1, DYM, LOC642361, IL10RB-DT, OSER1-DT, ARV1, RTF2,
ZNF219, HS6ST1, LOC100506679, MBLAC2, LOC100270804, XRN2, ATP5MC2, NGFR, TECTA, RNF187, TMEM179B, ITGAX, H2BC7, TMEM183A, CLN5, TLCD3B, SLC39A9, GRIK1, BAMBI, LRRC23, SNX5, C1QL4, ARHGEF10, SARAF, TXNL4A,
SLC23A2, TBCCD1, LOC100130093, C1S, DNPH1, PTPRCAP, PNRC2, RUSF1, SKOR1, APOBEC3A, HOXC6, IER3IP1, PCMTD2, CAMK2N2, TMEM81, CFAP61, ADCY10, MGARP, SIAE, DTD1, JPX, ZXDB, CNNM3, DRC1, AGGF1,
C18ORF21, PLXNA2, UNC5B, LOC100506634, TP53I11, RAB24, SPEF1, CRNDE, PIGH, ZKSCAN1, TMPRSS5, MIR630, OSBPL5, GRIN3A, GSTZ1, PPFIBP2, MSRA, LINC00652, SNORA59A, IFNAR2, MZT1, TXNL1, LOC643770, TNS1, PRH1,
MFAP3, LOC390806, C12orf75, NAA20, PRRT1, LOC399491, CDIPT, ELP3, TTI2, SNRPB2, TMEM183BP, CATSPER2, C2, BCL2, THAP9, LRRC75A, MIR4701, CCDC73, LZTS3, BATF3, ZNF133, STAR, SMDT1, HHAT, SPCS2P4,
INTS15, DGLUCY, JMJD4, WDR5B, BEND7, FBXL3, RNF114, LYRM9, PAIP2, VASH2, TBX19, AIP, SFT2D3, PAXIP1-DT, STOX1, TMX2, ING4, LOC100506753, FAM174B, CACNA1A, PTPN9, RP9, ZNF24, LIPT2, MRPL42P5,
NOD1, KLHL27, ENDOV, LOC100507501, CTDSP2, AMOT, ETFDH, LRP3, RPPH1, SLC66A2, PIBF1, SLC18A2, MIR570, FGF18, VAPB, SRPRB, LSM1, TMEM229B, CHCHD2, PTGR3, PELI2, EIF3M, ABCB10, HBP1, CCDC81,
INSIG1, LOC100129924, CEBPB, CEP63, GRIN2C, CYB5R2, TMED4, POGLUT1, ALG3, PMP22, RHBDD2, EBF4, LOC100293704, GNG7, RNF122, CATSPERH, IGBP1, KIZ, ZNF641, LOC202181, TPP1, LOC100130219, PIK3AP1, SHISAL2B, TTC32,
FAM114A2, KCTD15, MIR4647, CATSPER2P1, CCPG1, RB1, ROBO3, CGREF1, TMEM160, PYCR2, KLHDC2, CLPB, POLR3D, HS1BP3, LONRF1, FNTB, KDSR, KREMEN2, BOC, ARMC10, HDAC8, ABI3BP, TRPT1, SLC4A11, ANAPC13,
SSR4P1, ZNF658, PURA, SATL1, ATF7IP, APOBEC3B, TCP10L, THEM6, INTS9, TNKS, HDHD2, LEPROTL1, ATP5F1A, POLR3F, LOC100506257, LIPT1, FRMD4A, BIN3, ITFG1, SMAD2, SMPD1, NPAS1, JAM3, MIR922, CCDC192,
RMND5B, PHYKPL, SLC15A3, ZSCAN21, ASH2L, TFEB, FAM161B, DENND10P1, KATNAL2, PAN2, OBI1, DOK4, PPIA, BUD31, LOC100289561, CRYZL1, PIGX, SLCO3A1, SERGEF, GPR146, GORASP1, MACROH2A2, ONECUT2, CNIH2, RAB15,
EIF4EBP1, ATP6V1B1, TXNDC15, NUDCD3, ST3GAL1, TMEM242, DHRS13, TLL2, PHF10, SERP1, TINCR, MCPH1, SLC29A1, LOC100134368, RNF185, C1orf53, RNU2-1, RBM33, PCM1, N4BP3, TSHZ1, PIGP, ESCO2, ACAD10, SMARCAD1,
PPP1R3E, MGAT3, DPYSL2, CHIC2, MEX3B, AGPAT3, CAMTA1, DHFR, DDB2, IGIP, LOC728024, PBLD, DUT, UBE3C, CITED1, SDHAP1, PDE8B, PPP1R36, SGF29, CREBRF, ZNF688, TMEM74B, SNORA26, ANKRA2, DCHS1,
PHKG1, ARPP19, FSAF1, SIMC1, PCK2, EIF4EBP2, SPA17, ARL2, PCED1A, PLXND1, RASSF2, SLC25A3, CINP, FANCE, LOC100129550, VWA5B2, CSGALNACT2, UMAD1, ATF3, SLC5A3, ARHGEF39, SLC39A14, TOE1, SNORA27, C15orf61,
NPC1L1, COXFA4L2, MGME1, DPH6-DT, MIR4700, NPIPA1, ZBED1, SMIM11, WDR7, COMMD6, EFL1, SLC43A1, KAT2B, THAP5, AQP6, COL5A3, EMID1, CD83, CCS, ZNF407-AS1, SEC23B, ITPK1, MIR4743, RNU2-2, USP30-AS1,
GNAS, CILK1, NDUFB5, VPS37A, PTCH1, MRPS6, P2RX4, CLN3, PLCG2, AXIN2, NELFCD, FBXO33, RAB29, RAD9B, SSPOP, MN1, DNAAF4-CCPG1, NAALADL1, DIS3, ZNF343, RHOBTB2, JAKMIP3, LARGE1, PTCD1, TATDN3,
BBS1, PLPBP, SLC25A29, DRC3, MANEAL, KBTBD2, DHRS4L2, FEZ1, FNDC3A, NRGN, KCNC4, AMZ2P1, LOC285074, LOC284023, B3GNT1, CLU, LOC143188, NSMCE3, TRAM2-AS1, PEF1, PPP3CC, TMEM248, ACSS1, TACC1, FAM78A,
YAE1, NDUFA6-DT, SCARF2, NDUFA6, LOC100652768, NPDC1, EFCAB12, SMIM13, ZNF703, VPS41, ALKBH2, NRXN2, EEF1AKMT3, TMEM44, RWDD2A, TTC13, FBXW8, SNORD50A, MED11, ZDHHC24, BBC3, UQCRFS1, NIT2, FOXO4, NSD3,
CTIF, PIK3C3, PFDN5, ST3GAL3, TMEM109, FHIP2A, NCBP2, FECH, PMPCB, LOC100133315, ZXDA, ZFYVE26, GNAZ, WARS1, ILRUN, UBXN8, KMT5B, LOC100507346, AAAS, PLCB4, DHFR2, COX5A, KCNE2, SNORD15B, KCTD20,
HIKESHI, LINS1, UNC50, DNAH7, MTMR9, ADCY6, MST1P2, FNIP2, PIH1D2, TRAPPC9, PUS10, RNF121, CSPG5, CHURC1, POFUT3, CYB5R1, BKGD, VILL, LOC100506551, BCL2L15, NAB1, EAPP, TLN2, YBEY, SLU7,
DDX59, WTIP, COL9A3, SMIM19, MALSU1, RBBP9, SEC61A1, RIC8B, WDR26, ZNF346, MAN2B1, ZC3H12B, DCTN4, PALB2, LRRC57, TAS2R20, MRM2, H19, FIZ1, CHURC1-FNTB, KLHL24, SLC12A2-DT, CCSAP, CNPY4, SLC7A8,
SNORD98, RMP64, EARS2, HPX, MDM2, TRIM69, DCLRE1A, IDH2, HIBADH, RSBN1, ATP5F1E, GREB1, VPS37D, ZNF396, BCKDK, CHSY1, RCOR3, RAB30, TRIM35, DPY19L2P3, APOBEC3D, ZNF277, SIRT4, DNAJB6, MIR548D1,
MAN1C1, TRIM4, PHF21A, WEE1, LEMD2, NANOS1, ELP2, SMIM45, BACH1, MED19, PHTF2, PPM1M, TTC21A, TSNAX, STX17-AS1, AP3S2, SMKR1, SPATA9, TGFBR3L, ULK3, USP42, OGT, SMAD1, ZNF747, SNUPN,
USE1, TMEM253, MRPL49, RBM4B, MMAA, TFCP2L1, RBM45, LOC153684, GMEB2, ANKRD9, APOOL, ERI3, UBR2, PURB, DUSP16, BOLA2, RDM1, ZFPL1, COMMD2, HAGH, C18orf32, SLC1A5, LINC00294, NFE2L3, SNORD51,
ZBTB46, NFIX, COX7B, KIF13B, ZBED3-AS1, FAM86B3P, GARS1, TM9SF4, ZBTB1, INHBE, GYG1, DNAJB13, PEX7, SCARNA17, NAIF1, IPO11, NAGPA-AS1, TTLL1, DIPK1B, STAC2, PIPOX, ATP6V1B2, C1R, NPIPA3, OXA1L,
NUTM2A-AS1, SESN1, ATP6V0B, SUSD6, MMP19, MMAB, EIF2AK1, AKR7L, FASTKD5, C15orf40, COMMD10, TNFSF4, SMAD5, BACE2, VASH1, PRPF6, SLMO2-ATP5E, NUDT2, TMEM268, B3GAT2, LOC100505942, OPN1SW, SLC35A5, MIR611, NENF,
SKIC8, ADCK1, ATG3, MRPS22, AVIL, JDP2, MIR4657, CSTF1, BTRC, AFG1L, ABHD6, HSPA12A, ANKRD37, IFNGR2, RRAGB, SNHG5, EIF4EBP3, CSKMT, CST3, YIPF3, TMEM258, SH2B2, NT5M, ZBED3, MIR3656,
CACNA1C, VESTAR, MCM9, SRI, USP46-DT, LRRC28, PRR3, KBTBD4, CBX3, UBR7
